# IL17A

Organism: Homo sapiens
Source: miEAA, miRTarBase mature

microRNAs (3):
hsa-miR-335-5p hsa-miR-16-1-3p hsa-miR-155-3p
